Organism: Arabidopsis thaliana
Source: miEAA, miRBase Seed family mature

microRNAs (1):
- ath-miR5663-5p

microRNA set: GCUAAGG
